# Antiport

Organism: Homo sapiens
Source: Human Protein Atlas

Genes (88):
SLC30A6, CLCN5, SLC30A3, SLC44A5, SLC9C1, SLC30A10, SLC4A8, SLC6A4, SLC25A26, SLC25A31, SLC1A5, SLC25A6, SLC37A2, CLCN3, SLC35B1, SLC9A8, SLC22A11, SLC35B3, SLC24A1, SLC47A1, SLC8B1, SLC8A1, SLC38A3, SLC26A1, SLC47A2,
CLCN6, SLC30A2, SLC35D2, SLC4A3, SLC35A3, SLC25A23, SLC25A25, SLC25A17, LETM1, SLC7A13, SLC37A1, SLC9B2, SLC24A5, SLC26A3, SLC9A1, SLC25A4, CLCN7, SLC24A2, SLC25A5, SLC44A1, SLC25A24, SLC25A1, SLC44A4, SLC30A1, SLC9A3,
SLC9A9, SLC25A11, SLC17A7, SLC4A2, SLC9A5, SLC25A10, SLC30A8, TMEM165, SLC25A2, SLC8A2, SLC4A9, SLC35A1, SLC25A21, SLC19A1, SLC8A3, SLC7A8, SLC9A4, SLC26A6, SLC24A4, SLC9B1, SLC9D1, SLC35A2, SLC44A2, CLCN4, SLC25A19,
SLC35A5, SLC24A3, SLC9C2, SLC7A6, SLC30A4, SLC4A10, SLC9A6, SLC9A7, SLC9A2, SLC17A6, SLC30A9, SLC35B2, SLC30A5
